Curated Gene Ontology annotations of one organism
Evidence codes: ISS sequence or structural similarity

extracellular region (cellular component, GO:0005576)
- APOC1 (Apolipoprotein C-I): located in, ISS

Organism: Lynx pardinus
